Set: protein expression increased WBPhenotype:0000119
Species: Caenorhabditis elegans
Database: WormEnrichr library Phenotypes WormBase 2018
Set type: genes associated with a phenotype

Genes (65):
- akt-1 (Serine/threonine-protein kinase akt-1)
- arx-1 (Actin-related protein 3)
- atfs-1 (Stress activated transcription factor atfs-1)
- atg-2 (Autophagy-related protein 2)
- atg-3 (Ubiquitin-like-conjugating enzyme ATG3)
- axl-1 (Axin-like protein 1)
- cacn-1 (Splicing factor Cactin)
- cdc-48.1 (Transitional endoplasmic reticulum ATPase homolog 1)
- cdc-48.3 (ATPase family protein 2 homolog)
- chn-1 (E3 ubiquitin-protein ligase CHIP)
- clk-1 (NADPH-dependent 3-demethoxyubiquinone 3-hydroxylase, mitochondrial)
- clk-10
- clk-4
- clk-5
- clk-6
- cox-5B (COX5B-domain-containing protein)
- ctl-1 (Catalase-2)
- ctl-2 (Peroxisomal catalase 1)
- ctl-3 (Catalase)
- cul-2 (Cullin-2)
- cul-3 (Cullin family profile domain-containing protein;Cullin neddylation domain-containing protein;Cullin-3)
- cye-1 (G1/S-specific cyclin-E)
- daf-16 (Forkhead box protein O)
- daf-2 (Insulin-like receptor subunit beta;Protein kinase domain-containing protein;receptor protein-tyrosine kinase)
- dlk-1 (Mitogen-activated protein kinase kinase kinase dlk-1)
- epg-6 (Ectopic P granules protein 6)
- epg-8 (MRG domain-containing protein)
- gld-1 (Female germline-specific tumor suppressor gld-1)
- gro-1 (C2H2-type domain-containing protein)
- gspd-1 (Glucose-6-phosphate 1-dehydrogenase)
- hif-1 (Hypoxia-inducible factor 1;PAS domain-containing protein)
- larp-1 (La-related protein 1)
- lonp-1 (Lon protease homolog, mitochondrial)
- mkk-4 (MAP kinase kinase mkk-4)
- mom-2 (Protein mom-2)
- ncbp-1 (Nuclear cap-binding protein subunit 1)
- ncbp-2 (Nuclear cap-binding protein subunit 2)
- nhr-40 (Nuclear hormone receptor family member nhr-40)
- octr-1 (G-protein coupled receptors family 1 profile domain-containing protein)
- oma-1 (CCCH-type zinc finger protein oma-1)
- par-4 (Serine/threonine-protein kinase par-4)
- pek-1 (Eukaryotic translation initiation factor 2-alpha kinase pek-1)
- pept-1 (Peptide transporter family 1)
- plx-1 (Sema domain-containing protein)
- pmk-3 (Mitogen-activated protein kinase pmk-3;mitogen-activated protein kinase)
- pqn-41 (Polyglutamine-repeat protein pqn-41)
- prdx-2 (Peroxiredoxin prdx-2)
- pry-1 (Axin-like protein pry-1)
- rbx-1 (RING-box protein 1)
- rfl-1 (NEDD8-activating enzyme E1 catalytic subunit)
- rike-1 (RING-type domain-containing protein)
- rle-1 (Regulation of longevity by E3 ubiquitin-protein ligase)
- rpn-10 (26S proteasome non-ATPase regulatory subunit 4)
- sand-1 (Vacuolar fusion protein MON1 homolog)
- sel-2 (Putative neurobeachin homolog)
- sex-1 (Steroid hormone receptor family member cnr14)
- sir-2.1 (NAD-dependent protein deacetylase sir-2.1)
- spg-7 (AFG3-like protein spg-7)
- ubql-1 (Ubiquilin)
- ubxn-4 (UBX domain-containing protein 4)
- unc-37 (Transcription factor unc-37)
- vab-1 (Ephrin receptor 1)
- vhl-1 (von Hippel-Lindau tumor suppressor homolog)
- xpo-1 (Exportin-1 C-terminal domain-containing protein;Importin N-terminal domain-containing protein)
- zyg-9 (Zygote defective protein 9)
